Relations of Homo sapiens SNORD95 in curated interaction databases, through Pathway Commons

SNORD95 interacts with ILF3 (BioGRID) [PMID 22751105].